Organism: Danio rerio
Source: Alliance of Genome Resources curated wild-type expression
Aspect: zebrafish anatomy

Genes expressed here (12):
- mef2ca (myocyte enhancer factor 2ca): (Pharyngula:Prim-15, RNA in situ) PMID:21466801
- ndrg4 (NDRG family member 4): (Pharyngula:Prim-25, RNA in situ) PMID:18407257
- nkx2-5 (NK2 homeobox 5): (Pharyngula:Prim-5, RNA in situ) PMID:10357891
- nppa (natriuretic peptide A): (Pharyngula:Prim-25, RNA in situ) PMID:23441045; (Pharyngula:Prim-5, RNA in situ) PMID:19506109
- myl7 (myosin, light chain 7, regulatory): (Pharyngula:Prim-15, RNA in situ) PMID:20215401; (Pharyngula:Prim-25, RNA in situ) PMID:18661250; 5 more
- bmp10 (bone morphogenetic protein 10): (Pharyngula:Prim-25, RNA in situ) PMID:23863480
- cited4b (Cbp/p300 interacting transactivator with ED-rich tail 4b): (Pharyngula:Prim-5, RNA in situ) PMID:23789100
- tbx5a (T-box transcription factor 5a): (Pharyngula:Prim-15, RNA in situ) PMID:10640716; (Pharyngula:Prim-5, RNA in situ) PMID:12223419; 1 more
- camk2b2 (calcium/calmodulin dependent protein kinase II beta 2): (Pharyngula:Prim-25, RNA in situ) PMID:19345202
- myh6 (myosin, heavy chain 6, cardiac muscle, alpha): (Pharyngula:Prim-5, RNA in situ) PMID:27477184; (Pharyngula:Prim-5, RNA in situ) PMID:34768802; 21 more
- alcama (activated leukocyte cell adhesion molecule a): (Pharyngula:Prim-25, immunohistochemistry) PMID:10357891
- tbx18 (T-box transcription factor 18): (Pharyngula:Prim-25, RNA in situ) PMID:12175500

Structure: presumptive atrium heart tube
Multi-tissue structure that is part of the heart tube and will become the cardiac atrium.
Identifier: ZFA:0001718
Parent terms: is a anatomical entity; is a multi-tissue structure; part of heart tube
